Organism: Homo sapiens
Source: TFLink, small- and large-scale evidence (part 3 of 5)

Targets, continued:
IRF6, IRF7, IRF8, IRF9, IRGC, IRGM, IRGQ, IRS1, IRS2, IRS4, IRX1, IRX2, IRX2-DT, IRX3, IRX4, IRX5, IRX6, ISCA1, ISCA2, ISCU, ISG15, ISG20, ISG20L2, ISL1, ISL2,
ISLR, ISLR2, ISM1, ISM2, ISOC1, ISOC2, IST1, ISY1, ISYNA1, ITCH, ITFG1, ITFG2, ITGA1, ITGA10, ITGA11, ITGA2, ITGA2B, ITGA3, ITGA4, ITGA5, ITGA6, ITGA7, ITGA8, ITGAE, ITGAM,
ITGAV, ITGAX, ITGB1, ITGB1BP1, ITGB1BP2, ITGB2, ITGB3, ITGB3BP, ITGB4, ITGB5, ITGB7, ITGB8, ITGBL1, ITIH1, ITIH4, ITIH5, ITK, ITLN2, ITM2A, ITM2B, ITM2C, ITPA, ITPK1, ITPKA, ITPKB,
ITPKC, ITPR1, ITPR2, ITPR3, ITPRID1, ITPRID2, ITPRIP, ITPRIPL1, ITPRIPL2, ITSN1, ITSN2, IVD, IVNS1ABP, IWS1, IZUMO1, IZUMO1R, IZUMO2, IZUMO4, JADE1, JADE2, JADE3, JAG1, JAG2, JAGN1, JAK1,
JAK2, JAK3, JAKMIP1, JAM3, JARID2, JAZF1, JCAD, JDP2, JHY, JKAMP, JMJD1C, JMJD4, JMJD6, JMJD7, JMJD8, JMY, JOSD1, JOSD2, JPH1, JPH2, JPH3, JPT1, JPT2, JRK, JRKL,
JSRP1, JTB, JUN, JUNB, JUND, JUP, KALRN, KANK1, KANK2, KANK3, KANK4, KANSL1, KANSL1L, KANSL2, KANSL3, KANTR, KARS1, KASH5, KAT14, KAT2A, KAT2B, KAT5, KAT6A, KAT6B, KAT7,
KAT8, KATNA1, KATNAL1, KATNAL2, KATNB1, KATNBL1, KATNIP, KAZALD1, KAZN, KBTBD11, KBTBD12, KBTBD13, KBTBD2, KBTBD3, KBTBD4, KBTBD6, KBTBD7, KBTBD8, KCMF1, KCNA1, KCNA2, KCNA3, KCNA4, KCNA6, KCNAB1,
KCNAB2, KCNAB3, KCNB1, KCNB2, KCNC1, KCNC2, KCNC3, KCNC4, KCND1, KCND3, KCNE2, KCNE3, KCNF1, KCNG1, KCNG2, KCNG3, KCNH1, KCNH2, KCNH3, KCNH4, KCNH5, KCNH6, KCNH7, KCNIP1, KCNIP2,
KCNIP3, KCNIP4, KCNJ10, KCNJ11, KCNJ15, KCNJ16, KCNJ2, KCNJ5, KCNJ5-AS1, KCNK1, KCNK10, KCNK12, KCNK13, KCNK15, KCNK2, KCNK4, KCNK5, KCNK6, KCNK7, KCNMA1, KCNMB4, KCNN1, KCNN2, KCNN3, KCNN4,
KCNQ1, KCNQ2, KCNQ3, KCNQ4, KCNQ5, KCNS1, KCNS2, KCNS3, KCNT1, KCNT2, KCNV1, KCP, KCTD1, KCTD10, KCTD11, KCTD12, KCTD13, KCTD14, KCTD15, KCTD16, KCTD17, KCTD18, KCTD19, KCTD2, KCTD20,
KCTD21, KCTD3, KCTD5, KCTD6, KCTD7, KCTD8, KCTD9, KDELR1, KDELR2, KDELR3, KDF1, KDM1A, KDM1B, KDM2A, KDM2B, KDM3A, KDM3B, KDM4A, KDM4B, KDM4C, KDM4D, KDM5A, KDM5B, KDM5C, KDM6A,
KDM6B, KDM7A, KDM8, KDSR, KEAP1, KGD4, KHDC1, KHDC4, KHDRBS1, KHDRBS2, KHDRBS3, KHK, KHNYN, KHSRP, KIAA0040, KIAA0232, KIAA0319, KIAA0319L, KIAA0513, KIAA0586, KIAA0753, KIAA0825, KIAA0930, KIAA1143, KIAA1191,
KIAA1210, KIAA1217, KIAA1328, KIAA1549, KIAA1586, KIAA1614, KIAA1671, KIAA1755, KIAA1958, KIAA2013, KICS2, KIDINS220, KIF11, KIF12, KIF13A, KIF13B, KIF14, KIF15, KIF16B, KIF17, KIF18A, KIF18B, KIF19, KIF1A, KIF1B,
KIF1C, KIF20A, KIF20B, KIF21A, KIF21B, KIF22, KIF23, KIF25, KIF26A, KIF26B, KIF27, KIF2A, KIF2C, KIF3A, KIF3B, KIF3C, KIF4A, KIF4B, KIF5A, KIF5B, KIF5C, KIF7, KIF9, KIFAP3, KIFBP,
KIFC1, KIFC2, KIFC3, KIN, KIRREL1, KIRREL2, KIRREL3, KISS1R, KITLG, KIZ, KL, KLC1, KLC2, KLC3, KLC4, KLF1, KLF10, KLF11, KLF13, KLF14, KLF15, KLF16, KLF17, KLF2, KLF3,
KLF4, KLF5, KLF6, KLF7, KLF8, KLHDC1, KLHDC10, KLHDC2, KLHDC3, KLHDC4, KLHDC7A, KLHDC7B, KLHDC8A, KLHDC8B, KLHDC9, KLHL11, KLHL12, KLHL13, KLHL14, KLHL17, KLHL18, KLHL2, KLHL20, KLHL21, KLHL22,
KLHL23, KLHL24, KLHL25, KLHL26, KLHL27, KLHL28, KLHL29, KLHL3, KLHL30, KLHL31, KLHL32, KLHL34, KLHL35, KLHL36, KLHL38, KLHL4, KLHL42, KLHL5, KLHL6, KLHL7, KLHL8, KLHL9, KLK1, KLK10, KLK11,
KLK13, KLK15, KLK2, KLK4, KLK6, KLK7, KLK8, KLLN, KLRC1, KLRC2, KLRD1, KLRG1, KLRG2, KLRK1, KMO, KMT2A, KMT2B, KMT2C, KMT2D, KMT2E, KMT5A, KMT5B, KMT5C, KNCN, KNDC1,
KNG1, KNL1, KNOP1, KNSTRN, KNTC1, KPNA1, KPNA2, KPNA3, KPNA4, KPNA5, KPNA6, KPNA7, KPNB1, KPTN, KRABD2, KRABD3, KRABD4, KRABD5, KRAS, KRCC1, KREMEN1, KREMEN2, KRI1, KRIT1, KRR1,
KRT10, KRT10-AS1, KRT13, KRT14, KRT15, KRT16, KRT17, KRT18, KRT19, KRT20, KRT23, KRT24, KRT31, KRT32, KRT33A, KRT33B, KRT5, KRT6A, KRT6C, KRT7, KRT71, KRT72, KRT73, KRT74, KRT78,
KRT79, KRT8, KRT80, KRT81, KRT82, KRT85, KRT86, KRT9, KRTAP1-3, KRTAP10-1, KRTAP10-12, KRTAP10-4, KRTAP10-6, KRTAP12-1, KRTAP12-2, KRTAP16-1, KRTAP17-1, KRTAP4-16, KRTAP4-6, KRTAP5-10, KRTAP5-11, KRTAP5-5, KRTAP5-9, KRTAP9-1, KRTAP9-2,
KRTCAP2, KRTCAP3, KRTDAP, KSR1, KSR2, KTI12, KTN1, KXD1, KYAT1, KYAT3, KYNU, L1CAM, L2HGDH, L3HYPDH, L3MBTL1, L3MBTL2, L3MBTL3, L3MBTL4, LACC1, LACRT, LACTB, LACTB2, LAD1, LAG3, LAGE3,
LAIR1, LAMA1, LAMA2, LAMA3, LAMA4, LAMA5, LAMB1, LAMB2, LAMB3, LAMB4, LAMC1, LAMC2, LAMC3, LAMP1, LAMP2, LAMP3, LAMTOR1, LAMTOR2, LAMTOR3, LAMTOR4, LAMTOR5, LANCL1, LANCL2, LANCL3, LAP3,
LAPTM4A, LAPTM4B, LAPTM5, LARGE1, LARGE2, LARP1, LARP1B, LARP4, LARP4B, LARP6, LARP7, LARS1, LARS2, LAS1L, LASP1, LAT, LAT2, LATS1, LATS2, LAYN, LBH, LBHD1, LBHD2, LBR, LBX1,
LBX2, LCA5, LCA5L, LCAT, LCE3A, LCK, LCLAT1, LCMT1, LCMT2, LCN10, LCN12, LCN15, LCN2, LCN6, LCN8, LCN9, LCNL1, LCOR, LCORL, LCP1, LCP2, LCTL, LDAF1, LDAH, LDB1,
LDB3, LDHA, LDHAL6A, LDHAL6B, LDHB, LDHC, LDHD, LDLR, LDLRAD1, LDLRAD3, LDLRAD4, LDLRAP1, LDOC1, LEF1, LEFTY1, LEKR1, LEMD1, LEMD2, LEMD3, LENEP, LENG1, LENG8, LEO1, LEP, LEPR,
LEPROT, LEPROTL1, LETM1, LETM2, LETMD1, LFNG, LGALS1, LGALS12, LGALS2, LGALS3, LGALS3BP, LGALS4, LGALS8, LGALS9, LGALS9C, LGALSL, LGI3, LGI4, LGMN, LGR4, LGR5, LGR6, LGSN, LHB, LHCGR,
LHFPL2, LHFPL3, LHFPL4, LHFPL5, LHFPL6, LHFPL7, LHPP, LHX1, LHX2, LHX3, LHX4, LHX6, LHX9, LIAS, LIAT1, LIF, LIFR, LIG1, LIG3, LIG4, LILRA1, LILRA2, LILRB3, LIMA1, LIMCH1,
LIMD1, LIMD2, LIME1, LIMK1, LIMK2, LIMS1, LIMS2, LIN28A, LIN37, LIN52, LIN54, LIN7A, LIN7B, LIN7C, LIN9, LINC02693, LINC02881, LINC02898, LINC02961, LINC03040, LINGO1, LINS1, LIPA, LIPC, LIPE,
LIPG, LIPH, LIPJ, LIPT1, LIPT2, LITAF, LIX1L, LKAAEAR1, LLGL1, LLGL2, LLPH, LMAN1, LMAN1L, LMAN2, LMAN2L, LMBR1, LMBR1L, LMBRD1, LMBRD2, LMCD1, LMF1, LMF2, LMLN, LMNA, LMNB1,
LMNB2, LMNTD1, LMNTD2, LMO1, LMO2, LMO4, LMO7, LMOD1, LMTK1, LMTK2, LMTK3, LMX1A, LMX1B, LNP1, LNPEP, LNPK, LNX2, LOC100505841, LOC101059915, LOC102723971, LOC102724159, LOC102724594, LOC400499, LOC441493, LOC645967,
LOC730098, LONP1, LONP2, LONRF1, LONRF3, LOX, LOXHD1, LOXL1, LOXL2, LOXL3, LOXL4, LPAR1, LPAR2, LPAR3, LPAR5, LPCAT1, LPCAT2, LPCAT3, LPCAT4, LPGAT1, LPIN1, LPIN2, LPIN3, LPL, LPO,
LPP, LPXN, LRAT, LRATD1, LRATD2, LRBA, LRCH1, LRCH3, LRCH4, LRCOL1, LRFN1, LRFN2, LRFN3, LRFN4, LRFN5, LRG1, LRGUK, LRIF1, LRIG1, LRIG2, LRIG3, LRMDA, LRP1, LRP10, LRP11,
LRP12, LRP2, LRP2BP, LRP3, LRP4, LRP5, LRP5L, LRP6, LRP8, LRPAP1, LRPPRC, LRR1, LRRC1, LRRC10B, LRRC14, LRRC14B, LRRC15, LRRC2, LRRC20, LRRC23, LRRC24, LRRC25, LRRC27, LRRC28, LRRC3,
LRRC32, LRRC34, LRRC36, LRRC37A3, LRRC37B, LRRC3B, LRRC4, LRRC40, LRRC41, LRRC42, LRRC43, LRRC45, LRRC46, LRRC47, LRRC49, LRRC4B, LRRC4C, LRRC52, LRRC56, LRRC57, LRRC58, LRRC59, LRRC61, LRRC63, LRRC7,
LRRC71, LRRC72, LRRC73, LRRC74B, LRRC75A, LRRC75B, LRRC8A, LRRC8B, LRRC8C, LRRC8D, LRRC8E, LRRC9, LRRCC1, LRRD1, LRRFIP1, LRRFIP2, LRRIQ1, LRRIQ3, LRRK1, LRRK2, LRRN1, LRRN2, LRRN4, LRRTM1, LRRTM2,
LRRTM3, LRSAM1, LRTM2, LRTM3, LRTOMT, LRWD1, LSAMP, LSG1, LSM1, LSM10, LSM11, LSM12, LSM14A, LSM14B, LSM2, LSM4, LSM5, LSM6, LSM7, LSM8, LSMEM1, LSMEM2, LSP1, LSR, LSS,
LST1, LTA, LTA4H, LTAP1, LTB4R, LTBP1, LTBP2, LTBP3, LTBP4, LTBR, LTC4S, LTF, LTK, LTN1, LTO1, LTV1, LUC7L, LUC7L2, LUC7L3, LURAP1, LURAP1L, LUZP1, LUZP2, LXN, LY6D,
LY6E, LY6G5C, LY6G6D, LY6H, LY6K, LY6L, LY75, LYAR, LYL1, LYLDT1, LYN, LYNX1, LYPD1, LYPD2, LYPD3, LYPD4, LYPD5, LYPD6, LYPD6B, LYPLA1, LYPLA2, LYPLAL1, LYRM1, LYRM2, LYRM4,
LYRM7, LYRM9, LYSET, LYSMD1, LYSMD2, LYSMD3, LYSMD4, LYST, LYZ, LZIC, LZTFL1, LZTR1, LZTS1, LZTS2, LZTS3, M1AP, M6PR, MAB21L3, MAB21L4, MACC1, MACF1, MACIR, MACO1, MACROD1, MACROD2,
MACROH2A1, MACROH2A2, MAD1L1, MAD2L1, MAD2L1BP, MAD2L2, MADCAM1, MADD, MAEA, MAEL, MAF, MAF1, MAFA, MAFB, MAFF, MAFG, MAFK, MAG, MAGEA12, MAGEB1, MAGEB17, MAGEB2, MAGEC1, MAGED1, MAGED2,
MAGEE1, MAGEF1, MAGI1, MAGI2, MAGI3, MAGIX, MAGOH, MAGOHB, MAGT1, MAIP1, MAJIN, MAK, MAK16, MAL, MAL2, MALL, MALRD1, MALSU1, MALT1, MAMDC2, MAMDC4, MAML1, MAML2, MAML3, MAMLD1,
MAMSTR, MAN1A1, MAN1A2, MAN1B1, MAN1C1, MAN2A1, MAN2A2, MAN2B1, MAN2B2, MAN2C1, MANBA, MANBAL, MANEA, MANEAL, MANF, MANSC1, MAOA, MAOB, MAP1A, MAP1B, MAP1LC3A, MAP1LC3B, MAP1LC3B2, MAP1S, MAP2,
MAP2K1, MAP2K2, MAP2K3, MAP2K4, MAP2K5, MAP2K6, MAP2K7, MAP3K1, MAP3K10, MAP3K11, MAP3K12, MAP3K13, MAP3K14, MAP3K15, MAP3K19, MAP3K2, MAP3K20, MAP3K21, MAP3K3, MAP3K4, MAP3K5, MAP3K6, MAP3K7, MAP3K7CL, MAP3K8,
MAP3K9, MAP4, MAP4K1, MAP4K2, MAP4K3, MAP4K4, MAP4K5, MAP6, MAP6D1, MAP7, MAP7D1, MAP7D2, MAP7D3, MAP9, MAPDA, MAPK1, MAPK10, MAPK11, MAPK12, MAPK13, MAPK14, MAPK15, MAPK1IP1L, MAPK3, MAPK4,
MAPK6, MAPK7, MAPK8, MAPK8IP1, MAPK8IP2, MAPK8IP3, MAPK9, MAPKAP1, MAPKAPK2, MAPKAPK3, MAPKAPK5, MAPKBP1, MAPRE1, MAPRE2, MAPRE3, MAPT, MARCHF10, MARCHF11, MARCHF2, MARCHF3, MARCHF4, MARCHF5, MARCHF6, MARCHF7, MARCHF8,
MARCHF9, MARCKS, MARCOL, MARF1, MARK1, MARK2, MARK3, MARK4, MARS1, MARS2, MARVELD1, MARVELD2, MARVELD3, MASP1, MASP2, MAST1, MAST2, MAST3, MAST4, MASTL, MAT2A, MAT2B, MATCAP1, MATCAP2, MATK,
MATN1, MATN2, MATN3, MATN4, MATR3, MAU2, MAVS, MAX, MAZ, MB, MB21D2, MBD1, MBD2, MBD3, MBD3L1, MBD4, MBD5, MBD6, MBIP, MBLAC1, MBLAC2, MBNL1, MBNL2, MBNL3, MBOAT1,
MBOAT2, MBOAT7, MBP, MBTD1, MBTPS1, MBTPS2, MC3R, MC5R, MCAM, MCAT, MCC, MCCC1, MCCC2, MCCD1, MCEE, MCEMP1, MCF2, MCF2L, MCF2L2, MCFD2, MCHR1, MCIDAS, MCL1, MCM10, MCM2,
MCM3, MCM3AP, MCM4, MCM5, MCM6, MCM7, MCM8, MCM9, MCMBP, MCMDC2, MCOLN1, MCOLN2, MCOLN3, MCPH1, MCRIP1, MCRIP2, MCRS1, MCTP1, MCTP2, MCTS1, MCU, MCUB, MCUR1, MDC1, MDFI,
MDFIC, MDGA1, MDH1, MDH1B, MDH2, MDK, MDM2, MDM4, MDN1, MDP1, MDS2, ME1, ME2, ME3, MEA1, MEAF6, MEAK7, MECOM, MECP2, MECR, MED1, MED10, MED11, MED12, MED12L,
MED13, MED13L, MED14, MED15, MED16, MED17, MED18, MED19, MED20, MED21, MED22, MED23, MED24, MED25, MED26, MED27, MED28, MED29, MED30, MED31, MED4, MED6, MED7, MED8, MED9,
MEDAG, MEF2A, MEF2B, MEF2C, MEF2D, MEGF10, MEGF11, MEGF6, MEGF8, MEGF9, MEI1, MEIG1, MEIKIN, MEIOB, MEIOC, MEIOSIN, MEIS1, MEIS2, MEIS3, MELK, MELTF, MEMO1, MEN1, MEOX1, MEOX2,
MEPCE, MERTK, MESD, MESP1, MEST, MET, METAP1, METAP1D, METAP2, METRN, METRNL, METTL1, METTL13, METTL14, METTL15, METTL16, METTL17, METTL18, METTL21A, METTL22, METTL23, METTL24, METTL25, METTL25B, METTL26,
METTL27, METTL2A, METTL2B, METTL3, METTL4, METTL5, METTL6, METTL8, METTL9, MEX3A, MEX3B, MEX3C, MEX3D, MFAP2, MFAP3, MFAP3L, MFAP4, MFF, MFGE8, MFHAS1, MFN1, MFN2, MFNG, MFRP, MFSD1,
MFSD11, MFSD12, MFSD2A, MFSD2B, MFSD6, MFSD6L, MFSD8, MGA, MGAT1, MGAT2, MGAT3, MGAT4A, MGAT4B, MGAT4C, MGAT4D, MGAT5, MGAT5B, MGLL, MGME1, MGMT, MGP, MGRN1, MGST1, MGST2, MGST3,
MIA2, MIA3, MIB1, MIB2, MICAL1, MICAL2, MICAL3, MICALL1, MICALL2, MICB, MICOS10, MICOS10-NBL1, MICOS13, MICU1, MICU2, MICU3, MID1, MID1IP1, MID2, MIDEAS, MIDN, MIEF1, MIEF2, MIEN1, MIER1,
MIER2, MIER3, MIF, MIF4GD, MIGA1, MIGA2, MIIP, MILR1, MIMS1, MIMS2, MINAR1, MINDY1, MINDY2, MINDY3, MINDY4, MINK1, MINPP1, MIOS, MIOX, MIP, MIPEP, MIPOL1, MIR1915HG, MIR9-1HG, MIS12,
MIS18A, MIS18BP1, MISFA, MISO1, MISP, MISP3, MITD1, MITF, MIX23, MIXL1, MKI67, MKKS, MKLN1, MKNK1, MKNK2, MKRN1, MKRN2, MKRN3, MKS1, MKX, MLANA, MLC1, MLEC, MLF1, MLF2,
MLH1, MLH3, MLKL, MLLT1, MLLT10, MLLT3, MLLT6, MLNR, MLPH, MLST8, MLX, MLXIP, MLXIPL, MLYCD, MMAA, MMAB, MMACHC, MMADHC, MMD, MMD2, MME, MMEL1, MMGT1, MMP11, MMP14,
MMP15, MMP16, MMP17, MMP19, MMP2, MMP21, MMP23B, MMP24, MMP24OS, MMP25, MMP28, MMP7, MMRN2, MMS19, MMS22L, MMUT, MN1, MNAT1, MND1, MNMIP1, MNS1, MNT, MNX1, MOAP1, MOB1A,
MOB1B, MOB2, MOB3A, MOB3B, MOB3C, MOB4, MOCOS, MOCS1, MOCS2, MOCS3, MOG, MOGAT1, MOGAT3, MOGS, MOK, MON1A, MON1B, MON2, MORC2, MORC3, MORC4, MORF4L1, MORF4L2, MORN1, MORN2,
MORN3, MORN4, MORN5, MOS, MOSMO, MOSPD1, MOSPD2, MOSPD3, MOV10, MOV10L1, MPC1, MPC1L, MPC2, MPDU1, MPDZ, MPG, MPHOSPH10, MPHOSPH6, MPHOSPH8, MPHOSPH9, MPI, MPIG6B, MPL, MPLKIP, MPND,
MPO, MPP1, MPP2, MPP3, MPPE1, MPPED1, MPPED2, MPRIP, MPST, MPV17, MPV17L, MPV17L2, MPZ, MPZL1, MPZL2, MPZL3, MR1, MRAP2, MRAS, MRC2, MRE11, MREG, MRFAP1, MRFAP1L1, MRGBP,
MRGPRE, MRGPRF, MRGPRX1, MRGPRX2, MRGPRX4, MRI1, MRLN, MRM1, MRM2, MRM3, MRNIP, MROH1, MROH5, MROH6, MROH7, MROH8, MRPL1, MRPL10, MRPL11, MRPL12, MRPL13, MRPL14, MRPL15, MRPL16, MRPL17,
MRPL18, MRPL19, MRPL2, MRPL20, MRPL21, MRPL22, MRPL23, MRPL24, MRPL27, MRPL28, MRPL3, MRPL30, MRPL32, MRPL33, MRPL34, MRPL35, MRPL36, MRPL37, MRPL38, MRPL39, MRPL4, MRPL40, MRPL41, MRPL42, MRPL43,
MRPL44, MRPL45, MRPL46, MRPL47, MRPL48, MRPL49, MRPL50, MRPL51, MRPL52, MRPL53, MRPL54, MRPL55, MRPL57, MRPL58, MRPL9, MRPS10, MRPS11, MRPS12, MRPS14, MRPS15, MRPS16, MRPS17, MRPS18A, MRPS18B, MRPS18C,
MRPS2, MRPS21, MRPS22, MRPS23, MRPS24, MRPS25, MRPS26, MRPS27, MRPS28, MRPS30, MRPS31, MRPS33, MRPS34, MRPS35, MRPS5, MRPS6, MRPS7, MRPS9, MRRF, MRS2, MRTFA, MRTFB, MRTO4, MS4A13, MS4A14,
MS4A3, MS4A4E, MS4A7, MSANTD1, MSANTD2, MSANTD3, MSANTD4, MSC, MSH2, MSH3, MSH4, MSH5, MSH6, MSI1, MSI2, MSL1, MSL2, MSL3, MSLN, MSLNL, MSMO1, MSMP, MSN, MSRA, MSRB1,
MSRB3, MSS51, MST1, MST1R, MSTO1, MSX1, MSX2, MT-ATP6, MT-ATP8, MT-CO1, MT-CYB, MT-ND1, MT-ND2, MT-ND3, MT-ND4, MT-ND4L, MT-ND5, MT-ND6, MT1A, MT1E, MT1F, MT1G, MT1H, MT1M, MT1X,
MT2A, MT3, MTA1, MTA2, MTA3, MTAP, MTARC1, MTARC2, MTBP, MTCH1, MTCH2, MTCL1, MTCL2, MTCL3, MTCP1, MTDH, MTERF1, MTERF2, MTERF3, MTERF4, MTF1, MTF2, MTFMT, MTFP1, MTFR1,
MTFR1L, MTFR2, MTG1, MTG2, MTHFD1, MTHFD1L, MTHFD2, MTHFD2L, MTHFR, MTHFS, MTHFSD, MTIF2, MTIF3, MTLN, MTM1, MTMR1, MTMR10, MTMR11, MTMR12, MTMR14, MTMR2, MTMR3, MTMR4, MTMR8, MTMR9,
MTNAP1, MTNR1A, MTNR1B, MTO1, MTOR, MTPAP, MTPN, MTR, MTRES1, MTREX, MTRF1, MTRF1L, MTRFR, MTRNR2L5, MTRR, MTSS1, MTSS2, MTTP, MTURN, MTUS1, MTUS2, MTX1, MTX2, MTX3, MUC1,
MUC12, MUC13, MUC15, MUC16, MUC19, MUC2, MUC20, MUC3A, MUC4, MUC5AC, MUC5B, MUC6, MUCL3, MUL1, MUS81, MUTYH, MVB12A, MVB12B, MVD, MVK, MVP, MX1, MX2, MXD1, MXD3,
MXD4, MXI1, MXRA5, MXRA7, MXRA8, MYADM, MYB, MYBBP1A, MYBL1, MYBL2, MYBPC2, MYBPHL, MYC, MYCBP, MYCBP2, MYCBPAP, MYCL, MYCN, MYD88, MYDGF, MYEF2, MYEOV, MYG1, MYH10, MYH11,
MYH14, MYH7B, MYH8, MYH9, MYL11, MYL12A, MYL12B, MYL3, MYL5, MYL6, MYL6B, MYL9, MYLIP, MYLK, MYLK3, MYMK, MYNN, MYO10, MYO15A, MYO15B, MYO18A, MYO18B, MYO19, MYO1A, MYO1B,
MYO1C, MYO1D, MYO1E, MYO1F, MYO1G, MYO3A, MYO3B, MYO5A, MYO5B, MYO5C, MYO6, MYO7A, MYO7B, MYO9A, MYO9B, MYOCD, MYOD1, MYOF, MYOM1, MYOM2, MYOM3, MYORG, MYOT, MYOZ1, MYOZ3,
MYPN, MYPOP, MYRF, MYRIP, MYSM1, MYT1, MYT1L, MYZAP, MZB1, MZF1, MZT1, MZT2A, MZT2B, N4BP1, N4BP2, N4BP2L1, N4BP2L2, N4BP3, NAA10, NAA15, NAA16, NAA20, NAA25, NAA30, NAA35,
NAA38, NAA40, NAA50, NAA60, NAA80, NAAA, NAALAD2, NAALADL1, NAALADL2, NAB1, NAB2, NABP1, NABP2, NACA, NACA2, NACAD, NACC1, NACC2, NADK, NADK2, NADSYN1, NAE1, NAF1, NAGA, NAGK,
NAGLU, NAGPA, NAGS, NAIF1, NALCN, NALF1, NAMPT, NANOG, NANOS1, NANOS3, NANP, NANS, NAP1L1, NAP1L4, NAPA, NAPB, NAPEPLD, NAPG, NAPRT, NARF, NARS1, NARS2, NASP, NAT1, NAT10,
NAT14, NAT16, NAT9, NATD1, NAV1, NAV2, NAXD, NAXE, NBAS, NBDY, NBEA, NBEAL1, NBEAL2, NBL1, NBN, NBPF1, NBPF11, NBPF12, NBPF14, NBPF15, NBPF19, NBPF26, NBPF3, NBPF9, NBR1,
NCALD, NCAM1, NCAN, NCAPD2, NCAPD3, NCAPG, NCAPG2, NCAPH, NCAPH2, NCBP1, NCBP2, NCBP2AS2, NCBP2L, NCBP3, NCCRP1, NCDN, NCEH1, NCF2, NCF4, NCK1, NCK2, NCKAP1, NCKAP1L, NCKAP5L, NCKIPSD,
NCLN, NCMAP, NCOA1, NCOA2, NCOA3, NCOA4, NCOA6, NCOA7, NCOR1, NCOR2, NCR3LG1, NCS1, NCSTN, NDC1, NDC80, NDE1, NDEL1, NDFIP1, NDFIP2, NDNF, NDOR1, NDP, NDRG1, NDRG2, NDRG3,
NDRG4, NDST1, NDST2, NDST3, NDUFA1, NDUFA10, NDUFA11, NDUFA12, NDUFA13, NDUFA2, NDUFA3, NDUFA5, NDUFA6, NDUFA7, NDUFA8, NDUFA9, NDUFAB1, NDUFAF1, NDUFAF2, NDUFAF3, NDUFAF4, NDUFAF5, NDUFAF6, NDUFAF7, NDUFAF8,
NDUFB1, NDUFB10, NDUFB11, NDUFB2, NDUFB3, NDUFB4, NDUFB5, NDUFB6, NDUFB7, NDUFB8, NDUFB9, NDUFC1, NDUFC2, NDUFC2-KCTD14, NDUFS1, NDUFS2, NDUFS3, NDUFS4, NDUFS5, NDUFS6, NDUFS7, NDUFS8, NDUFV1, NDUFV2, NDUFV3,
NEBL, NECAB1, NECAB2, NECAB3, NECAP1, NECAP2, NECTIN1, NECTIN2, NECTIN3, NECTIN4, NEDD1, NEDD4, NEDD4L, NEDD8, NEDD8-MDP1, NEDD9, NEFH, NEFL, NEFM, NEGR1, NEIL1, NEIL2, NEIL3, NEK1, NEK10,
NEK11, NEK2, NEK3, NEK4, NEK5, NEK6, NEK7, NEK8, NEK9, NELFA, NELFB, NELFCD, NELFE, NELL1, NELL2, NEMF, NEMP1, NEMP2, NENF, NEO1, NES, NET1, NETO2, NEU1, NEU2,
NEU3, NEU4, NEURL1, NEURL1B, NEURL2, NEURL3, NEURL4, NEUROD1, NEUROD2, NEUROD4, NEUROG1, NEUROG3, NEXN, NF1, NF2, NFAM1, NFASC, NFAT5, NFATC1, NFATC2, NFATC2IP, NFATC3, NFATC4, NFE2, NFE2L1,
NFE2L2, NFE2L3, NFIA, NFIB, NFIC, NFIL3, NFIX, NFKB1, NFKB2, NFKBIA, NFKBIB, NFKBID, NFKBIE, NFKBIL1, NFKBIZ, NFRKB, NFS1, NFU1, NFX1, NFXL1, NFYA, NFYB, NFYC, NGDN, NGEF,
NGF, NGFR, NGLY1, NGRN, NHEJ1, NHERF1, NHERF2, NHLRC1, NHLRC2, NHLRC3, NHLRC4, NHP2, NHS, NHSL1, NHSL3, NIBAN1, NIBAN2, NIBAN3, NICN1, NICOL1, NID1, NID2, NIF3L1, NIFK, NIM1K,
NIN, NINJ1, NINJ2, NINL, NIP7, NIPA1, NIPA2, NIPAL1, NIPAL2, NIPAL3, NIPAL4, NIPBL, NIPSNAP1, NIPSNAP2, NIPSNAP3A, NIPSNAP3B, NISCH, NIT1, NIT2, NKAIN1, NKAIN2, NKAIN3, NKAIN4, NKAP, NKAPD1,
NKAPL, NKD1, NKD2, NKG7, NKIRAS1, NKIRAS2, NKPD1, NKRF, NKTR, NKX1-1, NKX1-2, NKX2-1, NKX2-2, NKX2-3, NKX2-5, NKX2-6, NKX2-8, NKX3-1, NKX3-2, NKX6-1, NKX6-2, NKX6-3, NLE1, NLGN1, NLGN2,
NLGN3, NLGN4X, NLK, NLN, NLRC3, NLRC4, NLRC5, NLRP1, NLRP12, NLRP14, NLRP2, NLRP3, NLRP6, NLRX1, NMB, NMD3, NME1, NME2, NME3, NME4, NME5, NME6, NME7, NME9, NMI,
NMNAT1, NMNAT2, NMNAT3, NMRAL1, NMRK1, NMRK2, NMT1, NMT2, NMUR1, NNAT, NNMT, NNT, NOA1, NOAZFP, NOB1, NOC2L, NOC3L, NOC4L, NOCT, NOD1, NOD2, NODAL, NOG, NOL10, NOL11,
NOL12, NOL3, NOL4, NOL4L, NOL6, NOL7, NOL8, NOL9, NOLC1, NOM1, NOMO1, NOMO2, NOMO3, NONO, NOP10, NOP14, NOP16, NOP2, NOP53, NOP56, NOP58, NOP9, NOPCHAP1, NOS1, NOS1AP,
NOS2, NOS3, NOSIP, NOTCH1, NOTCH2, NOTCH2NLA, NOTCH3, NOTCH4, NOTO, NOTUM, NOVA1, NOVA2, NOX4, NOX5, NOXA1, NOXO1, NPAP1, NPAS1, NPAS2, NPAS3, NPAS4, NPAT, NPB, NPBWR2, NPC1,
NPC1L1, NPC2, NPDC1, NPEPL1, NPEPPS, NPFFR1, NPHP1, NPHP3, NPHP4, NPHS1, NPHS2, NPIPA1, NPIPB2, NPIPB8, NPL, NPLOC4, NPM1, NPM2, NPM3, NPNT, NPPA, NPPB, NPPC, NPR1, NPR2,
NPR3, NPRL2, NPRL3, NPS, NPTN, NPTX1, NPTX2, NPTXR, NPW, NPY, NPY2R, NPY4R, NQO1, NQO2, NR0B1, NR0B2, NR1D1, NR1D2, NR1H2, NR1H3, NR1I2, NR2C1, NR2C2, NR2C2AP, NR2E1,
NR2F1, NR2F2, NR2F6, NR3C1, NR3C2, NR4A1, NR4A2, NR4A3, NR5A1, NR5A2, NR6A1, NRARP, NRAS, NRBF2, NRBP1, NRBP2, NRCAM, NRDC, NRDE2, NREP, NRF1, NRG1, NRG2, NRG3, NRG4,
NRGN, NRIP1, NRIP3, NRK, NRL, NRM, NRN1, NRN1L, NRP1, NRP2, NRROS, NRSN2, NRTN, NRXN1, NRXN2, NRXN3, NSA2, NSD1, NSD2, NSD3, NSDHL, NSFL1C, NSG2, NSL1, NSMAF,
NSMCE1, NSMCE2, NSMCE3, NSMCE4A, NSMF, NSRP1, NSUN2, NSUN3, NSUN4, NSUN5, NSUN6, NSUN7, NT5C, NT5C1A, NT5C1B, NT5C2, NT5C3A, NT5C3B, NT5DC1, NT5DC2, NT5DC3, NT5DC4, NT5E, NT5M, NTAN1,
NTAQ1, NTF3, NTF4, NTHL1, NTM, NTMT1, NTN1, NTN3, NTN4, NTN5, NTNG1, NTNG2, NTPCR, NTRK1, NTRK2, NTRK3, NTSR1, NUAK1, NUAK2, NUB1, NUBP1, NUBP2, NUBPL, NUCB1, NUCB2,
NUCKS1, NUCLEOLIN, NUDC, NUDCD1, NUDCD2, NUDCD3, NUDT1, NUDT10, NUDT11, NUDT12, NUDT13, NUDT14, NUDT15, NUDT16, NUDT16L1, NUDT17, NUDT18, NUDT19, NUDT2, NUDT21, NUDT22, NUDT3, NUDT4, NUDT4B, NUDT5,
NUDT6, NUDT7, NUDT8, NUDT9, NUF2, NUFIP1, NUFIP2, NUMA1, NUMB, NUMBL, NUP107, NUP133, NUP153, NUP155, NUP160, NUP188, NUP205, NUP210, NUP210L, NUP214, NUP35, NUP37, NUP42, NUP43, NUP50,
NUP54, NUP58, NUP62, NUP62CL, NUP85, NUP88, NUP93, NUP98, NUPR1, NUPR2, NUS1, NUSAP1, NUTF2, NUTM1, NVL, NWD1, NXF1, NXF3, NXN, NXNL2, NXPE3, NXPH1, NXPH2, NXPH3, NXPH4,
NXT1, NXT2, NYAP1, OAF, OARD1, OAS1, OAS3, OASL, OAT, OAZ1, OAZ2, OAZ3, OBI1, OBP2A, OBSCN, OBSCN-AS1, OBSL1, OC90, OCA2, OCC1, OCEL1, OCIAD1, OCIAD2, OCLN, OCRL,
ODAD1, ODAD2, ODAD3, ODAD4, ODC1, ODF2, ODF2L, ODR4, OFCC1, OFD1, OGA, OGDH, OGDHL, OGFOD1, OGFOD2, OGFOD3, OGFR, OGFRL1, OGG1, OGT, OIP5, OLA1, OLFM1, OLFM2, OLFM3,
OLFML1, OLFML2A, OLFML2B, OLFML3, OLIG1, OLIG2, OLR1, OMA1, OMP, ONECUT1, ONECUT2, ONECUT3, OOEP, OPA1, OPA3, OPCML, OPHN1, OPLAH, OPN3, OPN4, OPRK1, OPRL1, OPRM1, OPTN, OR10H2,
OR1A1, OR1D2, OR1J1, OR1J4, OR1N2, OR2C1, OR2C3, OR2F1, OR2L13, OR2L5, OR2T33, OR2W1, OR2Z1, OR4E2, OR4Q2, OR51B2, OR51B4, OR51B5, OR51B6, OR51E1, OR51F2, OR51G2, OR52B2, OR52B4, OR52E2,
OR52E6, OR52L1, OR52W1, OR56B4, OR7C2, OR7G3, OR8J3, OR8S1, ORAI1, ORAI2, ORAI3, ORC1, ORC2, ORC3, ORC4, ORC5, ORC6, ORMDL1, ORMDL2, ORMDL3, OS9, OSBP, OSBP2, OSBPL10, OSBPL11,
OSBPL1A, OSBPL2, OSBPL3, OSBPL5, OSBPL6, OSBPL7, OSBPL8, OSBPL9, OSCAR, OSCP1, OSER1, OSGEP, OSGEPL1, OSGIN1, OSGIN2, OSM, OSMR, OSR1, OSR2, OST4, OSTC, OSTF1, OSTM1, OTOF, OTOG,
OTOP1, OTOP2, OTOP3, OTOS, OTP, OTUB1, OTUB2, OTUD1, OTUD3, OTUD4, OTUD5, OTUD6B, OTUD7A, OTUD7B, OTULIN, OTULINL, OTX1, OVCA2, OVCH1, OVGP1, OVOL1, OVOL2, OXA1L, OXCT1, OXCT2,
OXER1, OXGR1, OXLD1, OXNAD1, OXR1, OXSM, OXSR1, OXT, OXTR, P2RX1, P2RX2, P2RX4, P2RX5, P2RX6, P2RX7, P2RY1, P2RY11, P2RY12, P2RY2, P2RY6, P2RY8, P3H1, P3H2, P3H3, P3H4,
P3R3URF, P3R3URF-PIK3R3, P4HA1, P4HA2, P4HA3, P4HB, P4HTM, PA2G4, PAAF1, PAAT, PABIR1, PABIR2, PABIR3, PABPC1, PABPC1L, PABPC4, PABPN1, PACC1, PACRG, PACRGL, PACS1, PACS2, PACSIN1, PACSIN2, PACSIN3,
PADI1, PADI2, PADI3, PADI4, PAEP, PAF1, PAFAH1B1, PAFAH1B2, PAFAH1B3, PAFAH2, PAG1, PAGE3, PAGE4, PAGR1, PAH, PAICS, PAIP1, PAIP2, PAIP2B, PAK1, PAK1IP1, PAK2, PAK3, PAK4, PAK5,
PAK6, PALB2, PALD1, PALLD, PALM, PALM2AKAP2, PALM3, PALMD, PALS1, PALS2, PAM, PAM16, PAMR1, PAN2, PAN3, PANK1, PANK2, PANK3, PANK4, PANO1, PANX1, PANX2, PAOX, PAPLN, PAPOLA,
PAPOLB, PAPOLG, PAPPA, PAPSS1, PAPSS2, PAQR3, PAQR4, PAQR5, PAQR6, PAQR7, PAQR8, PAQR9, PARD3, PARD3B, PARD6A, PARD6B, PARD6G, PARG, PARK7, PARL, PARM1, PARN, PARP1, PARP10, PARP11,
PARP12, PARP14, PARP15, PARP16, PARP2, PARP3, PARP4, PARP6, PARP8, PARP9, PARPBP, PARS2, PARVA, PARVB, PARVG, PASD1, PASK, PATJ, PATL1, PATL2, PATZ1, PAWR, PAX2, PAX3, PAX5,
PAX6, PAX8, PAX9, PAXBP1, PAXIP1, PAXX, PBDC1, PBK, PBLD, PBRM1, PBX1, PBX2, PBX3, PBX4, PBXIP1, PC, PCBD1, PCBD2, PCBP1, PCBP2, PCBP3, PCBP4, PCCA, PCCB, PCDH1,
PCDH10, PCDH17, PCDH19, PCDH20, PCDH7, PCDH8, PCDH9, PCDHA2, PCDHA8, PCDHAC1, PCDHB3, PCDHGA10, PCDHGA2, PCDHGA5, PCDHGA6, PCDHGA8, PCDHGB5, PCDHGB6, PCDHGB7, PCDHGC3, PCDHGC4, PCED1A, PCED1B, PCF11, PCGF1,
PCGF2, PCGF3, PCGF5, PCGF6, PCID2, PCIF1, PCK1, PCK2, PCLAF, PCLO, PCM1, PCMT1, PCMTD1, PCMTD2, PCNA, PCNP, PCNT, PCNX1, PCNX2, PCNX3, PCNX4, PCOLCE, PCOLCE2, PCP4L1, PCSK1,
PCSK1N, PCSK4, PCSK5, PCSK6, PCSK7, PCSK9, PCTP, PCYOX1, PCYOX1L, PCYT1A, PCYT1B, PCYT2, PDAP1, PDCD1, PDCD10, PDCD11, PDCD1LG2, PDCD2, PDCD2L, PDCD4, PDCD5, PDCD6, PDCD6IP, PDCD7, PDCL,
PDCL2, PDCL3, PDE10A, PDE11A, PDE12, PDE1A, PDE1B, PDE1C, PDE2A, PDE3A, PDE3B, PDE4A, PDE4B, PDE4C, PDE4D, PDE4DIP, PDE5A, PDE6B, PDE6D, PDE6G, PDE7A, PDE7B, PDE8A, PDE8B, PDE9A,
PDF, PDGFA, PDGFB, PDGFC, PDGFD, PDGFRA, PDGFRB, PDGFRL, PDHA1, PDHB, PDHX, PDIA2, PDIA3, PDIA4, PDIA5, PDIA6, PDIK1L, PDK1, PDK2, PDK3, PDK4, PDLIM1, PDLIM2, PDLIM3, PDLIM4,
PDLIM5, PDLIM7, PDP1, PDP2, PDPK1, PDPN, PDPR, PDRG1, PDS5A, PDS5B, PDSS1, PDSS2, PDX1, PDXDC1, PDXK, PDXP, PDZD11, PDZD2, PDZD4, PDZD7, PDZD8, PDZD9, PDZK1, PDZK1IP1, PDZRN4,
PEA15, PEAK1, PEAK3, PEAR1, PEBP1, PEBP4, PECAM1, PECR, PEDS1, PEDS1-UBE2V1, PEF1, PEG10, PELI1, PELI2, PELI3, PELO, PELP1, PEMT, PENK, PEPD, PER1, PER2, PER3, PERM1, PES1,
PET100, PET117, PEX1, PEX10, PEX11A, PEX11B, PEX11G, PEX12, PEX13, PEX14, PEX16, PEX19, PEX2, PEX26, PEX3, PEX39, PEX5, PEX5L, PEX6, PEX7, PFAS, PFDN1, PFDN2, PFDN4, PFDN5,
PFDN6, PFKFB2, PFKFB3, PFKFB4, PFKL, PFKM, PFKP, PFN1, PFN2, PFN4, PGAM1, PGAM2, PGAM5, PGAP1, PGAP2, PGAP3, PGAP4, PGAP6, PGBD1, PGBD2, PGBD3, PGBD4, PGBD5, PGCKA1, PGD,
PGF, PGGHG, PGGT1B, PGK1, PGLS, PGLYRP2, PGM1, PGM2, PGM2L1, PGM3, PGM5, PGP, PGPEP1, PGPEP1L, PGR, PGRMC1, PGRMC2, PGS1, PHACTR1, PHACTR2, PHACTR3, PHACTR4, PHAF1, PHAX, PHB1,
PHB2, PHC1, PHC2, PHC3, PHETA1, PHETA2, PHEX, PHF1, PHF10, PHF11, PHF12, PHF13, PHF14, PHF19, PHF2, PHF20, PHF20L1, PHF21A, PHF21B, PHF23, PHF24, PHF3, PHF5A, PHF6, PHF7

Transcription factor: INTS11 (integrator complex subunit 11)
